# PC(20:0/20:0)

Organism: Homo sapiens
Source: Harmonizome dataset HMDB Metabolites of Enzymes
Set type: metabolite
Association: protein-metabolite associations by manual literature curation
Measurement: association by literature curation

Genes (77):
MOGAT2, PITPNA, ATP8B4, PITPNM2, PLA2G12A, PLD2, SCGB1A1, PLA2G1B, PEMT, PLD1, ATP11C, PITPNM3, PCYT1A, PITPNB, PLA2G2C, ABCB4, PLB1, ATP10D, PLA2G12B, PLD4, CEPT1, PTDSS1, APOA5, ATP11A, PLA2G4B,
PLSCR5, ATP8A1, PLA2G15, PLA2G2F, PITPNM1, LPCAT3, BDH1, ATP10B, CHKA, SGMS1, PLA2G3, PLA2G4D, ATP11B, SGMS2, ATP8A2, LPCAT1, LYPLA2, ATP10A, PCTP, LRAT, PLA2G2E, PLCD3, ATP8B3, LYPLA1, PNPLA6,
CHPT1, CLC, PLA2G10, PLA2G5, PLA2G2A, PLSCR2, PLD3, PEBP1, PLSCR3, PLA2G6, PLA2G4F, PLA2G4E, ATP8B1, PEBP4, PLA2G4C, ATP9A, PLSCR1, PLA2G2D, ATP8B2, LPCAT2, PLSCR4, PCYT1B, PLA2G4A, LCAT, ARFGAP1,
PLD6, PLTP

Link: http://www.hmdb.ca/metabolites/HMDB08274
